Organism: Homo sapiens
Source: Harmonizome dataset GlyGen Glycosylated Proteins
Set type: glycan
Association: protein-ligand (chemical) associations curated from protein association studies
Measurement: association by literature curation

Genes (23):
QSOX1, PAEP, SERPINA5, ACE2, FCGBP, COL12A1, SPARC, LAMP1, CLU, ALCAM, ASAH1, ANPEP, FN1, RNASET2, APC, AZGP1, TIMP1, ITGA2, BGN, COL6A2, SEMG2, IGHG1, LAMP2

Gene list: G60923RB
Link: https://glygen.org/glycan/G60923RB
